Organism: Rattus norvegicus
Source: miEAA, miRWalk GO mature

microRNAs (6):
rno-miR-206-3p rno-miR-320-3p rno-miR-494-3p rno-miR-132-3p rno-miR-1-3p rno-miR-21-5p

microRNA set: GO0060736 prostate gland growth
